# cysteine

Organism: Homo sapiens
Source: Harmonizome dataset GeneRIF Biological Term Annotations
Set type: biological term
Association: gene-biological term associations from literature-supported statements describing functions of genes
Measurement: association by literature curation

A sulfur-containing amino acid that is propanoic acid with an amino group at position 2 and a sulfanyl group at position 3. (Chemical Entities of Biological Interest Ontology, CHEBI_15356)

Genes (312):
ABCE1, ABCG1, ABCG2, ADAM19, ADRB2, AGT, AGTR1, AKT1, ALKBH4, ALPL, AMFR, ANK3, APEX1, APOA1, APOA5, APOBEC3C, APOE, AR, ARHGAP1, ARRB2, AS3MT, ATAT1, ATF6, ATG4A, ATG4B,
ATOX1, AVP, BAX, BCAT2, BCL2, BCL2L1, BDKRB2, BLMH, BST2, BTK, CALB1, CALCRL, CAMKK2, CANX, CAPN1, CASP14, CBR1, CBS, CCBE1, CCL15, CCN1, CCN2, CCR7, CD27, CD36,
CDC42SE1, CDO1, CFTR, CHCHD4, CHORDC1, CHRM1, CHRNA7, CHUK, CLU, CNR1, CNR2, COL17A1, COL18A1, COL1A2, COL4A5, COQ2, CPE, CPT1B, CR1, CRYAA, CRYBB1, CRYGS, CSAD, CSK, CSN2,
CST1, CST3, CST6, CST7, CSTA, CSTB, CTH, CTNS, CTSB, CTSK, CTSL, CTSS, CTSZ, CXCL12, CXCL8, DCLRE1C, DIO2, DMBT1, DNAJC5, DSG2, DYRK1B, E2F1, EIF2S1, ELAVL1, ELN,
ENTPD2, ENTPD6, EPM2A, EPPIN, ERO1A, F7, FAS, FASLG, FBN1, FCGRT, FGA, FGF1, FN1, FOXO1, FURIN, GAD2, GAPDHS, GBA1, GBP1, GCGR, GCLC, GCLM, GCM2, GFAP, GFER,
GGT2P, GLRX, GLUD1, GLUD2, GP1BB, GP9, GPIHBP1, GSS, GSTP1, HMGB1, HMOX2, HSP90AA1, HTRA1, HTT, IDO1, IKBKG, IL15, IL1B, IL6R, ISCU, ITGB3, JAG1, KCNH2, KCNJ2, KCNK2,
KCNMA1, KCNN4, KCNQ1, KEAP1, KRAS, KYAT1, KYAT3, LCK, LCN1, LDLR, LEPR, LHCGR, LOXL4, LTF, MAP3K5, MAPK14, MAPK8, MAPT, MARCKS, MBL2, MC3R, MEF2C, MGAT1, MOCS3, MPST,
MPZ, MSRA, MSRB2, MTF1, MUC2, MZB1, NAT8, NCF1C, NDUFS8, NEDD8, NFE2L2, NFKB1, NFS1, NGB, NOTCH3, NOX1, NPM1, NQO1, OGG1, OLR1, OPLAH, ORAI1, ORAI3, P2RX1, P2RY12,
PADI2, PARK7, PAX2, PLCG1, PON1, PPARG, PPT1, PRDX1, PRDX2, PRDX6, PRG3, PRKN, PRNP, PTEN, PTGIR, PTH1R, PTPN1, PTPN22, QSOX1, RCE1, RET, RETN, RGS16, RHO, RHOB,
RNASEH1, SCARB1, SCLY, SCN1A, SCN4B, SECISBP2, SEMG1, SENP6, SENP8, SERPINA1, SERPINB13, SERPINB4, SLC10A1, SLC10A2, SLC12A3, SLC16A2, SLC1A1, SLC1A3, SLC22A2, SLC24A2, SLC26A5, SLC28A3, SLC31A1, SLC34A3, SLC40A1,
SLC52A3, SLC5A1, SLC6A1, SLC6A9, SLC7A11, SLC7A2, SLCO2B1, SLURP1, SMPD1, SNCA, SOD1, SOD3, SP1, SPAG11B, SPARC, SPINK5, SPTA1, SRC, SREBF1, SRXN1, STAB1, STAT3, STIM1, TACSTD2, TAP2,
TARDBP, TECTA, TGFB1, THPO, TIMP3, TNF, TNFAIP3, TNFRSF10D, TNFRSF1A, TNFSF10, TP53, TP73, TPH2, TRPA1, TRPC6, TRPM2, TSHR, TTN, TTR, TXN, TXNIP, TXNRD1, UBE2D1, UCHL3, UGT1A1,
UGT1A6, USH2A, VCP, VDAC1, VDAC2, VIM, VWF, WNT3A, ZDHHC5, ZDHHC6, ZDHHC8, ZNF593
